Organism: Sus scrofa
Source: Gene Ontology annotations
Aspect: molecular function
Evidence codes: IBA biological aspect of ancestor; IEA electronic annotation

Genes annotated directly (1):
- ALG10 (ALG10 alpha-1,2-glucosyltransferase): enables, IEA; IBA

GO term: dolichyl pyrophosphate Glc2Man9GlcNAc2 alpha-1,2-glucosyltransferase activity
Catalysis of the addition of the third glucose residue to the lipid-linked oligosaccharide precursor for N-linked glycosylation; the transfer of glucose from dolichyl phosphate glucose (Dol-P-Glc) on to the lipid-linked oligosaccharide Glc(2)Man(9)GlcNAc(2)-PP-Dol.
Identifier: GO:0106073
Parent terms: is a dolichyl-phosphate-glucose-glycolipid alpha-glucosyltransferase activity
